Organism: Homo sapiens
Source: miEAA, GO Annotations mature

microRNAs (2):
hsa-miR-29b-3p, hsa-miR-346

microRNA set: positive regulation of canonical Wnt signaling pathway involved in osteoblast differentiation (GO:1905241)
